GO term: triphosphoric monoester hydrolase activity
Species: Mus musculus
Database: Gene Ontology annotations
Description: Catalysis of the hydrolysis of a triphosphoester to give a triphosphate group and a free hydroxyl group.
Identifier: GO:0016793
Parent terms: is a phosphoric ester hydrolase activity
Child terms with annotated genes: dGTPase activity (1); deoxynucleoside triphosphate hydrolase activity (1)
Aspect: molecular function
Evidence codes: IDA direct assay

Genes annotated directly (1):
- Samhd1 (SAM domain and HD domain, 1): enables, IDA PMID:29379009; IDA (part of dATP catabolic process) PMID:27920203
